GO term: response to copper ion
Species: Arabidopsis thaliana
Database: Gene Ontology annotations
Description: Any process that results in a change in state or activity of a cell or an organism (in terms of movement, secretion, enzyme production, gene expression, etc.) as a result of a copper ion stimulus.
Identifier: GO:0046688
Synonyms: response to copper
Parent terms: is a response to metal ion
Child terms with annotated genes: cellular response to copper ion (6); stress response to copper ion (5)
Aspect: biological process
Evidence codes: IDA direct assay; IEP expression pattern; IMP mutant phenotype; ISS sequence or structural similarity

Genes annotated directly (14):
- COX17 (cytochrome c oxidase 17): acts upstream of or within, IEP PMID:12177498
- CSD1 (copper/zinc superoxide dismutase 1): acts upstream of or within, IEP PMID:15772282
- CSD2 (copper/zinc superoxide dismutase 2): acts upstream of or within, IEP PMID:15772282
- DRT112 (Cupredoxin superfamily protein): acts upstream of or within, IEP PMID:19084994
- FSD1 (Fe superoxide dismutase 1): acts upstream of or within, IEP PMID:15772282
- HMA5 (heavy metal atpase 5): acts upstream of or within, IMP PMID:18701674
- LAC5 (laccase 5): acts upstream of or within, IEP PMID:18408011
- LAC8 (laccase 8): acts upstream of or within, IEP PMID:18408011
- MT1A (metallothionein 1A): acts upstream of or within, IEP PMID:8061521
- MT1C (metallothionein 1C): acts upstream of or within, ISS PMID:7565594
- MTP11 (Cation efflux family protein): acts upstream of or within, IDA PMID:17559518
- OXS3 (oxidative stress 3): acts upstream of or within, IMP PMID:18980652
- TT10 (Laccase/Diphenol oxidase family protein): acts upstream of or within, IEP PMID:18408011
- VSP2 (vegetative storage protein 2): acts upstream of or within, IEP PMID:11941471

Shown not to apply (1):
- PETE1 (plastocyanin 1): involved in, IEP PMID:19084994

Further genes annotated to more specific terms (8):
- PCAP1 (plasma-membrane associated cation-binding protein 1)
- AT2G20760 (Clathrin light chain protein)
- SAG12 (senescence-associated gene 12)
- AT1G71200 (basic helix-loop-helix (bHLH) DNA-binding superfamily protein)
- PCS2 (phytochelatin synthase 2)
- CDT1 (cadmium tolerance 1)
- CAD1
- HAP13 (Clathrin adaptor complexes medium subunit family protein)
